# AGGCAGU

Organism: Homo sapiens
Source: miEAA, miRBase Seed family mature

microRNAs (3):
- hsa-miR-2682-5p
- hsa-miR-34b-5p
- hsa-miR-449c-5p
